Transcription factor: PROX1 (prospero homeobox 1)
Organism: Homo sapiens
Source: TFLink, small- and large-scale evidence (part 1 of 2)

Targets (3918):
APH1B, GRHL2, BAG3, INPP4A, ZNF438, MAP3K13, SEMA3D, CXCR1, SH3BP1, PRKAB1, HAS3, CEP19, TASOR2, GPC1, ZFYVE9, PAX2, TTLL7, GLB1, PLCL1, IGFL4, PSMD3, DRAP1, TMOD1, TMEM221, FUBP3,
AKR1C4, FBXO36, CTNNBIP1, LMO7, HECW2, CAPS2, ITGB1, NMBR, PTPRF, COMMD3, MFN1, LATS2, UTS2B, ATF7IP, ITGAE, TOMM5, NOL11, CAMKK1, SLC25A24, SH3D19, SAMD9, TLNRD1, DCTD, LHFPL7, ARB2A,
PPARG, MTCL3, NOL4L, FOLR3, CCDC12, HADH, MARCHF9, FHL2, PSMD6, NATD1, H2BC11, SNX5, SLC35E4, INTS4, HNRNPLL, MGAT3, QRFP, STRA6, MYH9, CTHRC1, MBNL1, PABIR1, CCL2, REXO4, SLC24A1,
GYG1, IMP4, SAR1B, ZSCAN20, CDK4, SOCS5, ZC2HC1A, MFNG, C8orf44, NVL, MOGAT3, GSPT1, WDFY2, NCOR1, DENND3, PICALM, SH3BP2, HAPLN3, ITGB5, CENPC, NAPEPLD, SLC2A9, AGTPBP1, CDX2, GLO1,
MT-ATP6, EXOSC7, ACADSB, NSUN3, KDM3B, CASD1, EXTL2, DENR, MAP4K3, BORCS5, CMSS1, TCAF1, SMOX, OAS1, PRRT2, CBX3, MED26, NUDT4B, TTLL11, PSMD5, TNIP1, UBALD2, MAPK6, EHF, CMC1,
SEMA4D, SRPK2, CHMP4C, DR1, SORBS1, MZB1, AP4E1, POC1A, ATF7IP2, TAS2R14, BSDC1, DOK7, MFGE8, FAM86C1P, SEPTIN1, GSTA4, VPS36, ZNF200, FGA, PDXK, FAM117B, MPPE1, LRCH1, SKA2, ARHGDIB,
RPS6KA4, ZMYM6, SART3, TOB2, INO80D, PRR15, SCUBE2, PEAR1, BTBD1, BTBD2, PLEKHG2, PPP2R5B, ZNF326, PSG1, GCH1, CHEK2, CAPN8, ARRDC1, MYH7B, MAT2B, C21orf91, SRFBP1, RAB1B, NPM1, FOXJ3,
COG8, IFT20, OS9, B3GNT5, ARSK, RAD21, SGO2, PPIG, COX6B2, TOX4, WASHC3, CFAP36, CPSF6, MANSC1, TTLL1, C1orf56, CSTPP1, DYNC1I2, WASL, KCNIP4, FUNDC1, MC4R, PLK4, TNFRSF1A, ECSIT,
TMEM267, CORO2A, PRCC, BHLHE40, RTL10, LAMC2, MTMR9, POMT1, NDUFB5, TUBGCP2, TLCD4, ESYT3, FCRL2, TMEM245, IGF2R, HACD2, CLDN16, LYPLA2, FGF1, STARD4, IL32, SHOC2, CHCHD4, ZNRF3, TMEM62,
SLC2A13, CPNE5, TIPE1, CDK5RAP3, CYP7A1, NCBP3, SERPINA9, TRIM35, STOML1, MAP3K7CL, LIX1L, PNRC2, PGCKA1, MUL1, NSFL1C, XPNPEP2, ZHX2, ST7, BLCAP, EEF1AKMT4-ECE2, MPRIP, ACOT8, DEPDC4, KDM4B, SLC16A5,
TSEN34, COPZ1, MAP4K5, SSTR1, FKBP11, RNFT2, CUL3, ENPP3, DHFR2, TSPAN12, RNF186, EPHA2, PPARGC1A, CDC42SE1, ABTB2, FAM167A, UBR2, NREP, ADAM10, FNBP1L, MEX3A, EEPD1, SESN2, CTSB, ARMC9,
RRM2B, SLC61A1, GOLT1B, GFER, GHRHR, NUMBL, TBX3, KIF11, C19orf33, S100A11, KLF6, C6orf132, LTBP4, SH3BGRL2, NSMCE4A, GPR132, LSM11, TUBGCP5, PROCR, PRLR, C10orf67, DCP1A, CIART, TRADD, XPO1,
SLC25A4, GAL3ST2, TM4SF1, SMG1, MED21, ZNF518A, KCND2, ST6GAL1, EPM2AIP1, CXCR3, HSD17B11, ZNF860, ZBTB10, TTYH3, USP5, RALGAPB, SGPP2, ZW10, GSAP, PRF1, VWF, WBP4, TGIF1, EIF4G3, BRIX1,
AKR1C3, NFIB, AHR, H1-5, IFT46, BRWD3, KANSL1, ZBED1, ABI3BP, SNX16, ALDH3A1, NUDT3, PLB1, IFI16, BMAL2, ST3GAL3, GRIN2B, CYLD, IGFBP2, DISC1, WNT1, F8, C11orf24, SGK2, MSLN,
LRRC32, BTBD19, SRSF10, HSP90B1, KLK10, HMGB1, TCEANC2, PWP1, TMTC4, KLHL42, CPOX, CD2BP2, SMC4, USP34, AFMID, IL12A, CUL5, TMEM143, ZSWIM8, DCAF1, PPP4R1, SLC3A2, TYW1, DPY19L4, SLC12A8,
GSKIP, PDE11A, TM4SF4, TUBA4A, RPH3AL, PPP1R18, N4BP2L2, LAMC1, SLC36A4, MCC, TRBV27, MINDY2, OSBPL10, TAOK3, CRADD, METTL9, RTL6, INO80C, RAB13, PTPN4, NEU4, ALK, MRAS, ABCC12, RNF39,
TBL1XR1, LUM, NADK, INTS1, EPHB3, TAMM41, CHST13, CLN8, HTR5A, RESF1, VMO1, RNF145, WARS2, CLCN3, KCNN1, NLE1, NEMP2, TRAF3IP2, ADRM1, TEX261, PELO, FTSJ1, BUB1B, ARL14, ANG,
LMO2, TAFA2, LCORL, MCOLN3, RNF43, NOCT, GNAI1, ACTN1, DHX30, SLC20A1, DYNC2H1, KLK6, RSU1, CMTR1, TNS3, PAQR4, RHOQ, ZNF792, S100A2, BRD7, KIRREL1, CCDC163, DRC12, POU6F2, DUSP19,
PAQR3, CDH11, THOC6, LTV1, MED14, PFKFB2, C1GALT1C1L, ANKS4B, ANKRD13C, ITGA3, SMARCAD1, TACR2, WWP1, RDH5, DKK1, KAZN, SACK1E, SF3B1, SEPTIN10, RNF13, C2, SPARCL1, ARHGEF1, SRPK1, MRPL2,
PTRHD1, TACC2, SLC26A2, ZBTB6, SEMA4C, TMEM184A, LIMK2, HOOK3, SEPTIN7, CIP2A, ZNF48, RPN2, CAPN1, CCDC192, SLC9A8, INPP5K, MMRN2, AMACR, GAR1, ABTB1, ADAT2, SPAG4, E2F7, TRIM13, ASB5,
SEPTIN11, DHDH, WDR25, NLGN2, SMAD3, PDE12, NMRK1, PSG11, RTN2, PANK1, SLC27A4, CLASP1, MEGF11, HEPHL1, PTGER4, FAM185A, ZNF511-PRAP1, DSTYK, ELAVL2, ACY3, RPS6KA2, CCDC33, NLRC3, SPG21, MAP3K11,
PURG, CCM2L, ZNF564, TMX2, CCDC186, PPP2R2A, ENY2, APOBEC3B, TMEM167A, LGR6, GLI1, COPS7B, ANXA3, NPTN, YAP1, ALPK1, STAB1, IQGAP2, DYRK3, HEG1, ARPIN-AP3S2, IQCH, ABCB9, PAM, C1GALT1,
ZBP1, CEP170B, MYORG, CAPRIN1, CLIC4, UROC1, CYP2S1, PAOX, TTC12, DDB2, TNS1, SMIM30, CCDC91, POF1B, MSMP, PDLIM2, RELL1, STN1, GNB2, TTC39A, NUP37, CCN4, TSKU, MID1IP1, ARHGAP23,
VEPH1, IGLV1-44, CLIC6, SLC9D1, NSMCE1, NXN, TINAGL1, ZBTB7B, CD36, ANKRD53, PLEKHG4, KRTAP21-3, LCK, SPRYD7, BARHL1, NBL1, ITPRIP, HIKESHI, RPS6KC1, CXCL8, PISD, TOGARAM2, ASXL2, CCDC15, TPT1,
NAE1, ANKRD35, PFKL, NCBP2L, SF3A2, ADGRB3, RPS6, DMTN, KCNJ2, CREM, KBTBD8, APELA, DHRS3, TMPPE, TAF6, ARK2N, HKDC1, ARHGEF38, NKD1, CCL25, UTRN, KDM5A, SRI, TTC4, H2AC20,
KLHL9, PODXL2, ACYP2, C1orf74, PPFIA3, FBN3, APOH, THUMPD1, CGRRF1, SP5, ITGB1BP1, SUN2, LEMD3, RAB43, TMA16, RNF10, SERPINB8, PHLDB1, FBXL12, C6orf15, FBXO11, EVX1, GRB7, CDH17, MICOS10-NBL1,
PBDC1, LRRC28, TLE4, SIRT4, RUNDC1, IQSEC3, IL23A, ZNF398, KLRG2, RAB11FIP3, ACOX2, TBC1D1, OSGIN2, GAS2, STUM, ELL, CCNYL1, RICTOR, XYLT2, CCDC198, ISM1, GMFB, MXI1, PTPN9, MAN2C1,
LY6G6E, XPNPEP1, CEP78, WDR36, H2AC7, SCN5A, SRC, FKBP7, PMM1, TTC38, FNTB, BRF1, TFE3, NRP2, ZFP36L1, GOLPH3L, SLC1A4, NMNAT1, NUP107, TUT1, PXDC1, ATP5F1B, NR2C1, MRPS14, STAMBP,
SHBG, HMG20A, PTPRH, GJC3, CD93, ACY1, EPS8L1, C1orf105, CPEB4, GOT1, CLTC, CLDN1, IER3, AVPR2, CATSPER1, RHOC, CCNB1, TSC22D1, PLK2, KSR2, DTX3, PDLIM1, DARS1, CD63, DMAC2,
PIN4, WDR43, TFF3, SQSTM1, EPRS1, SNRPG, S100A3, PCK1, GCA, CAMKMT, CYP24A1, TRBV30, MINDY1, ETS1, WDR62, ZNF620, C2CD5, KPNA3, TEAD4, NME2, SNAPIN, MAP3K7, MYO7B, GPR39, TGM5,
NOL9, COLGALT1, CCDC159, VRK2, PHF12, MGRN1, TNRC18, DPEP1, NKAPD1, TMSB4X, TRAV26-2, PLCB1, MZT1, PRR7, BCL11B, BAZ2A, C18orf21, EHBP1L1, ATF7-NPFF, EXOSC3, CENPW, GABPB2, ZNF594, CDK13, SMAD2,
UBC, ATP5MJ, LFNG, H2AC12, NPC1, EIF4G2, PLA2G4D, CENPL, SHLD2, MDM2, LEF1, EXOC2, SEPTIN9, UQCRQ, POU2AF1, GSTO1, ANXA5, ELF1, CYTH3, STAG2, CAMTA2, GCNT3, KLRC4, LEKR1, ATG16L1,
SH3KBP1, CALM3, KLHL5, SVIL, LPCAT4, PRORP, SLC25A37, FNDC3B, C4orf36, MCTP1, SPTBN4, TUBAL3, CACYBP, SOX6, CRYZ, DCP2, SEPHS1, YEATS4, PSMC6, CD34, BTBD16, GAPDH, COG1, SSPOP, SUPT16H,
MMS22L, TBCE, LDAH, KBTBD6, ATP1B3, CABYR, GIT1, FIBCD1, FOXO3, FHDC1, MED19, GPR107, CNEP1R1, C20orf96, MX2, PSME2, SLC35B2, PM20D2, GABARAPL2, LEMD1, BGLAP, TRAV40, SESN3, EOLA1, GDF9,
ELMOD2, PROX1, PRDM1, SPIN4, RAB11FIP5, SIPA1, C2CD2L, IGSF23, ISG20, RBM8A, PECR, RBM25, PCLAF, CCNO, SLU7, RPL29, NELFB, TM9SF4, CEP68, KCNAB1, IWS1, NXPE2, APEX1, GIPR, DZIP3,
SBDS, TMEM86A, ATL3, MYO1C, TPRG1, ST8SIA1, BICD1, TMEM222, BCL2L15, FBXL3, ATP2A3, ILF2, CIDEB, BFSP1, SLC45A4, BROX, UPF2, PTGR2, ZNF391, INSYN2A, NEDD9, C11orf52, PSTK, MRPL47, EPS8,
THAP12, TRIM56, ENO1, PTK2B, ELMOD3, HOXB2, CACNB1, SNRPA1, DTNA, TRIP4, SNRPB2, HMGN5, CDC73, ARID2, GSTCD, LARS1, DNAJB4, MTBP, AOAH, IVNS1ABP, ZNF688, ZBTB38, DNASE1, COX7B, AMOTL1,
NBEA, CCNE1, REN, MT-ATP8, FBXO44, YOD1, ANKRD54, IFIT3, TMEM51, KCNC3, EEF1AKMT4, THADA, ATXN1, UAP1, WIPF2, MTIF3, B4GALT4, RNF215, SIRPB2, GHITM, FHL3, PBX1, PTGR3, NOLC1, ANKRD49,
CCL27, PTDSS2, COL7A1, PDE4C, CORO2B, RFFL, TWIST1, C2orf92, PEX11B, CEP95, UBASH3B, COPS5, ABT1, ZNF148, DDX60L, PTPA, KIF17, IKZF2, AMBRA1, AMZ2, DST, NUCB1, CKS1B, AGBL2, H2BC14,
ZNF749, ATP6V0E2, SACM1L, CCDC88A, SLC44A1, PDHA1, BRD10, ALAS1, RAB33B, TIMCC, UBA6, DIS3, C1orf116, ADAMTS17, FAM228B, TRIM41, EFNA5, FAM91A1, ACTR1B, ATG9B, UBE2C, CLDN12, FKBP14, RASIP1, YWHAE,
NDUFS7, C3AR1, VSIG1, TPK1, COP1, MYNN, HRCT1, SEC16B, BCL9, SORBS2, RANBP17, RIOK2, LMNB1, SDHAF3, AP1AR, MAP3K8, SLC35F2, AGPAT3, PTPN2, CTSC, CAV1, SLC67A1, PZP, TRAPPC2B, TMOD3,
REPS1, IRF2BP2, SSH2, ZNF318, TSNAXIP1, SF3B6, ZFP91, SOST, STARD10, ZNF684, B3GNT7, DUSP11, CFAP58, BCL2L1, PLAC8, WDR70, DIP2C, RAP2B, RDH13, LMAN1L, UIMC1, TMEM63A, LRP1, EPHX3, ANK3,
UBA7, TRIB1, MRPL13, GAS2L3, ABHD12B, SNX7, ACTR3, PML, LRRK1, TMEM256, IFT57, EVPLL, ARF1, APOL2, MAP2K6, GANC, STK24, KAT8, SCLT1, PRKCB, MCCC2, SLC26A11, TNFRSF10A, PCBP3, UNC5CL,
KIAA0040, ZNF836, NMNAT3, DBP, FBXO2, TGFB1, CENPQ, THAP10, MST1R, PRR13, SSR1, UQCC6, SMPD2, ADAM17, NAV3, SPATS2L, PRUNE1, SLFN12, SLC35B1, RPL37, SPTBN5, ZSWIM3, ENAH, EDRF1, DPYSL3,
EPHA4, SPAG9, RGMB, TARS1, RAB11A, THAP9, ZKSCAN7, AP2A2, GNS, ZNF703, CYP17A1, RAD51B, ZSCAN12, HSF2, STX6, SLC51B, TRIP12, TMEM123, KRT23, EPC1, SP110, ALG3, TPP2, SESN1, UFM1,
SRP72, MAPK14, RBIS, EEF1A1, MYADM, NUMB, MEX3B, PRKCI, PPP1R9B, CNOT11, GRXCR2, FBXO24, KLHL26, ANXA4, GPBP1L1, BBOX1, CXCL2, ESRRB, HEATR3, TMTC3, TXNRD2, NDUFC1, HIBADH, DHTKD1, NFKBID,
C1orf52, LNX2, FBXO28, H3C1, NCOR2, C4orf46, CREB3L4, CACNA1S, YTHDC2, NBR1, SACK1B, FBF1, PPM1N, RFC3, APOC4, LRP2BP, PTPRG, CIT, VRTN, FAF1, HERC5, ABHD18, CHRAC1, LHFPL5, PTPRJ,
SCAMP1, GARNL3, SSBP2, EEA1, ANP32A, DDX42, IRAK4, PPARA, SLC27A3, OVOL2, TSHZ3, PCED1B, MIDN, E2F3, ZNHIT6, COTL1, ZNF24, SCP2, CHAC1, IFT172, LRRC8A, RNF217, ST3GAL4, TUBB3, CHSY3,
PMAIP1, CHRNA9, ZNF669, RIMKLB, SLC2A14, TAF6L, ANKRD37, SLC71A1, LPIN1, STAT2, CAMK2D, PAXBP1, UBR1, TPD52L2, PDZD8, ZNF582, FAM8A1, PHLDA1, MOSPD1, CLDN3, VMP1, EVA1A, AP3S2, PTPRK, BCAM,
PDE3A, EML2, GIN1, GPN1, HNRNPL, HEBP2, KIF20A, HPCAL1, FUT1, SMAGP, ATR, SCUBE1, TBC1D10C, ANKRD28, H2AP, EVI5, YAF2, DEFB135, EIF5, CHD2, ZCCHC4, PALS2, C2CD4D, RPS8, FEZ2,
HMGB3, KIAA0586, EFCAB5, PTGDS, A1CF, RBM15, DRC10, C3orf52, C20orf203, LCMT1, PRICKLE1, DAGLB, PCGF2, NKAP, CNOT1, C17orf58, NCAM2, HPGD, ANLN, CIROZ, CALM1, HOXB6, YPEL2, DPF3, VEZF1,
PTPRO, RPL26, CRIPTO, KIF6, TBC1D17, TOR4A, NUB1, ERGIC1, GRK5, SPAG7, FLVCR1, CLTB, METTL25, AXL, RCOR1, TTF2, TMCC3, NEMP1, EFCAB6, RRAS, PSAPL1, FRG1, CRPPA, ULK2, YTHDF2,
CLIP4, BPIFC, DUSP10, UCK2, DDC, LDLRAP1, GALNT10, LNP1, PDGFRL, SHISA5, MATCAP2, GALNTL6, DOCK5, KRT5, CALHM3, KLC1, PRR15L, SLC2A3, SETD5, FCRL6, CREB3, LIF, MAPK10, TBC1D4, SPEF2,
PNN, STX16-NPEPL1, HNRNPD, ZNF12, HOXB4, CCNG2, MAB21L4, MRC2, NBPF26, POLR1A, RNPEPL1, PPP1R1C, SOX8, NR1D1, SEMA3C, ARRDC3, KCNT1, SEL1L3, KLRC4-KLRK1, MFSD8, LGR5, GABRE, ZNF25, COQ5, MTHFD2,
FLOT1, RABGAP1L, UBE2E3, TRAPPC2, AMN1, BCL2, CAPNS1, USP7, TENT4B, ZRANB2, SLF1, GRAMD4, CAV2, NDUFB3, PNPLA8, MISP, MRPL40, PLEKHG5, NOP16, RARA, LDLRAD4, HMGB2, GBA1, FRRS1, RHOG,
SLC16A11, HIRA, KMT5B, ZNF704, CGN, VGLL4, ZCCHC8, ITGA7, JAZF1, PI16, TNIK, ADGRE5, TMBIM6, AHCYL2, PNRC1, CCNB1IP1, PLS3, EGR3, ATP9A, RPS19BP1, MGLL, LTBP2, CDKN2C, HSPA6, ROCK2,
ANKHD1, FAF2, SH2D5, NUMA1, XK, CYP4F12, PRDM2, EXOSC6, GGCX, CHKA, WDR55, THSD1, POLR1H, REXO1, PWWP2A, CCDC174, PSMG2, OTUD4, XPR1, SH3GL1, ART4, MARCHF7, HMGCS1, ANKRD40, ZNF639,
HINT1, LPXN, DYSF, TAS1R1, TPX2, MRE11, SAAL1, CACNB3, USPL1, KALRN, C3orf49, PI4KB, PIM1, FAM135A, H6PD, KPNA4, VDAC1, SFPQ, GPX8, EIF4E, UFC1, CDKL4, MAP2K3, CTNNA1, PROKR1,
H2AC4, BORCS7, KMO, RAD1, DCUN1D3, CDC14B, APOLD1, DNAJC1, KPNA7, HOXA5, ZFP91-CNTF, TRIM5, SHKBP1, KCTD20, TTC9, ESRRG, CRACDL, TRIM15, ATG5, CDK16, SOAT2, RAG1, CLU, FNBP4, FOXP2,
ANKRD31, RALB, ABCD3, CLUH, HNF4A, FOXN3, RGMA, TMEM150B, CASC3, MSI2, UCHL3, VRK3, PGM2, SEM1, TMEM91, GMCL1, ARPIN, SYTL3, TST, ATF2, PPP1CA, AHCYL1, TMEM79, HSPA9, AIG1,
TNS4, MARCKS, FLI1, MEPCE, KCNQ1, TMEM105, COL17A1, KLHL21, SULT1B1, PLEKHB2, AAK1, RNF2, TMEM47, ECE2, SLC20A2, COA8, QTGAL, ARL13B, C4orf33, MYEOV, ZBTB33, ARHGAP31, HAT1, TMPRSS4, STAU2,
CTXN3, TRPM1, PLEKHG6, SH3BP4, TLR9, TSC22D4, ILK, EVPL, IREB2, PPME1, DAB1, TLR3, YIPF4, IGF1, FBXL2, SELENOP, CREB3L3, SLCO3A1, RPH3A, WNT5B, CLSTN1, MLKL, FOSL2, ZNF503, NRBF2,
TP53RK, AXIN2, PTGER1, BMPR2, TCN2, ABHD11, FXYD1, ERC1, COG2, PLPP3, NAGLU, FHOD1, FGD6, DNAJC19, MRPS27, TRBJ2-2P, MAPK12, SLC44A4, PTP4A2, MPST, RPS6KB2, PSCA, N4BP2, PSME3IP1, FAM178B,
ZFAND5, UBE3A, PRRC2B, EIF2S3, RUNX1, RIPOR1, STX18, GFOD1, FZD4, DNAJC16, EPPK1, C2CD2, SIX1, PXT1, TRIM32, MARK2, GAD1, TXNL4B, ECM1, SORL1, CNDP2, CIAO2A, ZMYM3, RNF141, ZNF296,
TEX15, YWHAQ, EXPH5, HDAC1, ZNF467, DBT, PLEKHA6, NME1, PSMB7, FAM3C, IL5, ICE2, DNAH17, ACP3, SIKE1, ZNF281, SSTR5, PKM, NID1, MASTL, SNAP47, GTF3C3, EPCAM, HMCN2, IFT56,
SMIM8, PRIM2, DAB2, SCARA5, IDS, FMO4, EHBP1, ATF6, SNX30, CSF2, NADSYN1, SLC16A4, RPS20, UNC119B, ATL2, GPX2, CIZ1, ARL4A, TNK2, ZBTB20, HASPIN, SKIL, AKAP13, MLIP, GNPDA1,
CRYBG2, NABP2, TRABD2A, PSEN2, CLDN5, GFM1, GUCA2B, GOT2, MRPL44, COL16A1, TRAC, KRT86, NDRG1, POLR1G, NUDT9, AAMDC, HNRNPH1, PARD6B, OGA, LGALS1, GPNMB, GPBP1, NEK2, SAXO2, IL4I1,
CSTF2T, KAT14, EVA1C, STEAP2, HIVEP1, JADE1, TYW3, ERBB2, MED24, NBAS, C11orf65, MNMIP1, AFG3L2, RAPGEF4, HRH1, CLMP, TTLL13, BTF3, ATP9B, RALGPS1, VTA1, MARCHF4, VRK1, TP53I3, SPMIP5,
KIAA0232, ASNS, ERGIC2, C5orf47, DCAF5, SREBF2, CEP97, FTH1, NEUROD4, GTF2F2, WASF2, FAAH2, COL22A1, CPA5, DTWD1, VDAC2, FBXW12, PLEKHA8, SPOPL, SH3TC1, TOMM40L, FAM3D, KPNA6, RPS7, BBX,
PRSS36, TSFM, INTS3, G6PC3, ZNF235, DENND4C, MEIS2, SPOCK2, TDRD7, SRSF7, KMT2A, VAMP2, TBC1D14, NAALADL1, CDC20, FJX1, CBLL1, NDUFAF3, HOMEZ, NOC3L, SLC31A2, DDX49, MAGI3, CARD8, STX17,
CPSF3, PTGS2, EOGT, CDC42EP4, KRT80, SFTA3, NOXO1, CEP57L1, KIZ, ELP3, KSR1, SUN3, RPS26, AFAP1L2, MOAP1, TEAD2, SLX4IP, SNRPD1, FEM1B, FERMT1, GALK2, WDR31, SLC35F5, TMEM60, TESK1,
PECAM1, PDCL3, MCAM, VPS26A, SLC43A3, INTS13, BBC3, IL1B, VPS41, HAUS5, PLEKHM2, PRXL2A, CHMP4B, MLH1, BBS4, ANKRD50, FBXO9, ATXN2L, AIFM3, DDIT4, MITD1, SELL, PARP2, MORF4L1, JUNB,
B4GALT7, PLXND1, ERCC4, GULP1, UBA1, ABHD2, MGAT4A, RSBN1L, SYNGAP1, MBTPS1, NIPAL1, WNT2B, GLRA1, MTHFD2L, PSMB5, LY75, TYMS, PITPNM1, MKKS, SLC25A5, ZNF214, ELF2, ARRB2, PAFAH2, HOXA10,
BRI3BP, KRAS, MYO1B, GSTP1, FEZF1, ADAR, SLC35D4, DNPEP, PTMS, CCDC59, GVQW3, SNRPC, CMC2, ADRA1D, ESM1, STK40, CIDEC, STRIP1, ZC3H12D, RBSN, TTC6, CDC16, MYL12A, ETV3, PTGES3,
COX14, DHRSX, GPRC5C, TSHZ1, PHYHIP, HS2ST1, RSPRY1, VPS72, MADD, VWA3B, GJB1, MDH2, NAB2, BCL10, MYOM1, TRAM1, DNAI7, AMOTL2, NTSR1, LCE1E, EIF2B5, AKR1D1, LONP2, CABLES1, SLC7A11,
ZNF440, DNAI3, FGD4, INF2, AHSA1, TMC4, SYF2, SETD1B, STXBP1, CDKL3, C12orf60, ABL1, ABRACL, TSC1, HSPA8, GNG5, MIGA2, DNMBP, KCMF1, CCDC6, HTRA1, ERGIC3, SCOC, PROB1, AARSD1,
ABCB10, ACSF3, NDUFAF1, CCNI, TRIM47, PPID, KRT19, RDX, PITPNA, ECT2, UCN2, GCNT1, STYXL1, MTFR1, CHMP7, LBX2, ALDH16A1, ITPKB, KRABD5, ETV4, OFD1, RBMS2, FGF21, ZNF432, ADCY7,
SLC4A8, H2AC21, EFR3B, SH2D3A, UPP1, ARF6, MMACHC, FHAD1, GALNT6, TLR4, TRA2B, NIP7, LTBP3, GDPD3, ODC1, NOAZFP, SMAD6, MANEA, NTRK2, CHRNE, TNFRSF10B, PTK6, DLG3, TRAJ52, SUCLG2,
MUC4, GNA12, IL10RB, MAIP1, STX10, EXOC1, SERPINE1, NBN, RAB3GAP1, VSNL1, HYAL3, SHLD1, FN1, ATAD1, LTBP1, DGKD, BIN1, CYTIP, SLC6A19, DMXL2, TERF2, KCNG3, DSG3, SNX8, ACTL6A
